Z1.ppp
Caenorhabditis elegans, WormBase anatomy annotations

post-embryonic cell of pedigree Z1.ppp

Identifier: WBbt:0007667
Parent terms: is a Z1.ppx/Z4.aax

Genes expressed here (7):
- hlh-2 (Helix-loop-helix protein hlh-2): WBPaper00006303; WBPaper00047036; WBPaper00062469
- lag-1 (Suppressor of hairless protein homolog): WBPaper00042122
- lag-2 (Protein lag-2): WBPaper00002095
- let-60 (Ras protein let-60): WBPaper00003049
- lin-12 (lin-12/Notch intracellular domain): WBPaper00003203; WBPaper00002277; WBPaper00041920
- nhr-67 (Nuclear hormone receptor family member nhr-67): WBPaper00039839
- sel-8 (Protein lag-3): WBPaper00004207
